Organism: Caenorhabditis elegans
Source: Gene Ontology annotations
Aspect: biological process
Evidence codes: IBA biological aspect of ancestor

Genes annotated directly: involved in, IBA (7):
npp-10, npp-11, npp-14, npp-4, npp-7, npp-8, rae-1

Further genes annotated to more specific terms (34):
npp-21, aly-3, npp-5, C02B10.4, thoc-7, npp-2, thoc-5, ncbp-2, mcm-3AP, npp-13, ran-1, thoc-1, npp-6, T16G12.6, aly-2, pgl-1, F13B12.1, nxf-2, dss-1, thoc-3, tag-115, T01C3.2, C27F2.10, Y71H2B.2, thoc-2,
Y53G8AR.6, nxf-1, npp-15, nxt-1, ncbp-1, xpo-3, hel-1, ddx-19, aly-1

GO term: RNA export from nucleus
The directed movement of RNA from the nucleus to the cytoplasm.
Identifier: GO:0006405
Synonyms: RNA export from cell nucleus; RNA export out of nucleus; RNA transport from nucleus to cytoplasm; RNA-nucleus export
Parent terms: is a RNA transport; is a nuclear export
Child terms with annotated genes: mRNA export from nucleus (31); snRNA export from nucleus (1); tRNA export from nucleus (2)
